bidirectional
Homo sapiens, Harmonizome dataset GeneRIF Biological Term Annotations

Set type: biological term
Association: gene-biological term associations from literature-supported statements describing functions of genes
Measurement: association by literature curation

Genes (127):
- LRP2 (LDL receptor related protein 2)
- TGFB1 (transforming growth factor beta 1)
- SARS2 (seryl-tRNA synthetase 2, mitochondrial)
- GJA1 (gap junction protein alpha 1)
- SNCA (synuclein alpha)
- PARP9 (poly(ADP-ribose) polymerase family member 9)
- STAT5B (signal transducer and activator of transcription 5B)
- RHBDD3 (rhomboid domain containing 3)
- DAB2 (DAB adaptor protein 2)
- SPARC (secreted protein acidic and cysteine rich)
- LRRTM1 (leucine rich repeat transmembrane neuronal 1)
- SLCO1B3 (solute carrier organic anion transporter family member 1B3)
- MAPK1 (mitogen-activated protein kinase 1)
- MAPK3 (mitogen-activated protein kinase 3)
- IDO1 (indoleamine 2,3-dioxygenase 1)
- RYR1 (ryanodine receptor 1)
- ZBTB21 (zinc finger and BTB domain containing 21)
- GABPA (GA binding protein transcription factor subunit alpha)
- CILK1 (ciliogenesis associated kinase 1)
- CCDC142 (coiled-coil domain containing 142)
- PPARA (peroxisome proliferator activated receptor alpha)
- BRCA2 (BRCA2 DNA repair associated)
- NUCLEOLIN (nucleolin multifunctional protein)
- EGFR (epidermal growth factor receptor)
- TFPT (TCF3 fusion partner)
- COL4A6 (collagen type IV alpha 6 chain)
- DHPS (deoxyhypusine synthase)
- CRYAB (crystallin alpha B)
- CD274 (CD274 molecule)
- HNF4A (hepatocyte nuclear factor 4 alpha)
- MLH1 (mutL homolog 1)
- COL4A5 (collagen type IV alpha 5 chain)
- CD80 (CD80 molecule)
- MIR21 (microRNA 21)
- GJA5 (gap junction protein alpha 5)
- CP (ceruloplasmin)
- SLCO1B1 (solute carrier organic anion transporter family member 1B1)
- KCNJ2 (potassium inwardly rectifying channel subfamily J member 2)
- MMP1 (matrix metallopeptidase 1)
- MRAP2 (melanocortin 2 receptor accessory protein 2)
- MMUT (methylmalonyl-CoA mutase)
- ARF1 (ARF GTPase 1)
- MBD2 (methyl-CpG binding domain protein 2)
- TNFSF13B (TNF superfamily member 13b)
- LAG3 (lymphocyte activating 3)
- KNG1 (kininogen 1)
- SIDT1 (SID1 transmembrane family member 1)
- GJB6 (gap junction protein beta 6)
- PRDM16 (PR/SET domain 16)
- SP1 (Sp1 transcription factor)
- PRPF31 (pre-mRNA processing factor 31)
- DRD2 (dopamine receptor D2)
- NOTCH1 (notch receptor 1)
- ITGA2B (integrin subunit alpha 2b)
- TLR2 (toll like receptor 2)
- INS (insulin)
- ZAR1L (zygote arrest 1 like)
- RAG2 (recombination activating 2)
- ABCG5 (ATP binding cassette subfamily G member 5)
- PRKACA (protein kinase cAMP-activated catalytic subunit alpha)
- ABCG8 (ATP binding cassette subfamily G member 8)
- KCNQ1 (potassium voltage-gated channel subfamily Q member 1)
- NFKB1 (nuclear factor kappa B subunit 1)
- CREB3L2 (cAMP responsive element binding protein 3 like 2)
- PACRG (parkin coregulated)
- FCGRT (Fc gamma receptor and transporter)
- ZBTB14 (zinc finger and BTB domain containing 14)
- FBXO9 (F-box protein 9)
- FABP4 (fatty acid binding protein 4)
- QDPR (quinoid dihydropteridine reductase)
- SERPINA1 (serpin family A member 1)
- DRD1 (dopamine receptor D1)
- MTA1 (metastasis associated 1)
- RETN (resistin)
- SLC8A3 (solute carrier family 8 member A3)
- TP63 (tumor protein p63)
- WDR83 (WD repeat domain 83)
- CYP1A1 (cytochrome P450 family 1 subfamily A member 1)
- SLC8A1 (solute carrier family 8 member A1)
- NR2C1 (nuclear receptor subfamily 2 group C member 1)
- S1PR1 (sphingosine-1-phosphate receptor 1)
- TNFRSF14 (TNF receptor superfamily member 14)
- VPS45 (vacuolar protein sorting 45 homolog)
- ERBB3 (erb-b2 receptor tyrosine kinase 3)
- CENPE (centromere protein E)
- CLEC1B (C-type lectin domain family 1 member B)
- GJB4 (gap junction protein beta 4)
- CDKN2A (cyclin dependent kinase inhibitor 2A)
- COL1A1 (collagen type I alpha 1 chain)
- KDR (kinase insert domain receptor)
- MICB (MHC class I polypeptide-related sequence B)
- HSPB2 (heat shock protein family B (small) member 2)
- TTC31 (tetratricopeptide repeat domain 31)
- MPO (myeloperoxidase)
- NR2C2 (nuclear receptor subfamily 2 group C member 2)
- NEWENTRY
- HARS1 (histidyl-tRNA synthetase 1)
- CYP1A2 (cytochrome P450 family 1 subfamily A member 2)
- CDH2 (cadherin 2)
- U2AF1L4 (U2 small nuclear RNA auxiliary factor 1 like 4)
- EPHA2 (EPH receptor A2)
- BMP4 (bone morphogenetic protein 4)
- TNF (tumor necrosis factor)
- LEP (leptin)
- ITGB3 (integrin subunit beta 3)
- LRRTM2 (leucine rich repeat transmembrane neuronal 2)
- PDPN (podoplanin)
- TP53 (tumor protein p53)
- LRRC49 (leucine rich repeat containing 49)
- GBA1 (glucosylceramidase beta 1)
- PLSCR1 (phospholipid scramblase 1)
- RAD54L (RAD54 like)
- PHLDA1 (pleckstrin homology like domain family A member 1)
- SOD2 (superoxide dismutase 2)
- IRF1 (interferon regulatory factor 1)
- THAP10 (THAP domain containing 10)
- RBSN (rabenosyn, RAB effector)
- EWSR1 (EWS RNA binding protein 1)
- CD40LG (CD40 ligand)
- MRAP (melanocortin 2 receptor accessory protein)
- GJC1 (gap junction protein gamma 1)
- KCNMA1 (potassium calcium-activated channel subfamily M alpha 1)
- DTX3L (deltex E3 ubiquitin ligase 3L)
- PSENEN (presenilin enhancer, gamma-secretase subunit)
- SPRY2 (sprouty RTK signaling antagonist 2)
- TNFSF13 (TNF superfamily member 13)
- MRPS12 (mitochondrial ribosomal protein S12)
